NONHSAG006086
Homo sapiens, miEAA, NPInter mature

microRNAs (28):
hsa-miR-138-2-3p, hsa-miR-142-3p, hsa-miR-155-3p, hsa-miR-186-3p, hsa-miR-187-3p, hsa-miR-18a-3p, hsa-miR-18b-5p, hsa-miR-204-3p, hsa-miR-205-5p, hsa-miR-211-3p, hsa-miR-224-5p, hsa-miR-323a-3p, hsa-miR-340-5p, hsa-miR-342-3p, hsa-miR-365a-3p, hsa-miR-365b-3p, hsa-miR-369-3p, hsa-miR-377-3p, hsa-miR-409-5p, hsa-miR-4458, hsa-miR-4500, hsa-miR-4735-5p, hsa-miR-495-3p, hsa-miR-532-3p, hsa-miR-543,
hsa-miR-5590-3p, hsa-miR-5688, hsa-miR-6835-3p
